Organism: Rattus norvegicus
Source: Gene Ontology annotations
Aspect: biological process
Evidence codes: IMP mutant phenotype; ISO sequence orthology; TAS traceable author statement

Genes annotated directly (3):
- Mybpc3 (myosin binding protein C3): acts upstream of or within, ISO
- Myh2 (myosin heavy chain 2): involved in, TAS PMID:8280148
- Rap1gds1 (Rap1 GTPase-GDP dissociation stimulator 1): involved in, IMP PMID:18348285

Further genes annotated to more specific terms (2):
- Tcap (titin-cap)
- Ttn (titin)

GO term: myosin filament assembly
The aggregation, arrangement and bonding together of a filament composed of myosin molecules.
Identifier: GO:0031034
Parent terms: is a myosin filament organization; is a protein-containing complex assembly
Child terms with annotated genes: striated muscle myosin thick filament assembly (2)
